# ZNF222 (zinc finger protein 222)

Organism: Homo sapiens
Source: ChEA3, GTEx co-expression library
Content: the 300 genes whose expression follows the factor's most closely across GTEx samples

Co-expressed genes (300):
ZNF230, ZSWIM3, LIN7A, KBTBD7, PHTF1, CYB5R4, ZKSCAN7, CEP19, SCLT1, ST3GAL2, CNEP1R1, ZNF490, ZNF281, ZNF557, PPP2R3C, KIAA0825, KLLN, SLF1, ZNF669, ZKSCAN5, ARID3A, TTC9C, RMI1, SPATA1, ZNF200,
UBXN2B, PLXNC1, GNAT2, ZNF671, TMEM260, CARD8-AS1, PIK3CD-AS1, GTF2H2C, LIN37, ZNF155, ARSG, KCNH7, NLRC4, GLT1D1, CWF19L1, LINC01410, ZNF319, SLC22A4, LETM2, LHX4, NAIF1, ZNF746, LAT2, TMEM169, TPK1,
MAK, ARL11, ASB7, C3orf62, ST20, DHRS13, RBM15-AS1, LY6G5C, PIGBOS1, NME8, TLR6, TTI2, SPRY3, CCNJL, CKLF, ZSCAN32, TOP3A, TREML2, TLR8, FADD, TASL, LINC01547, PANK2, GPR141, MSL3,
USP10, TLR9, QTGAL, ZNF20, ASTE1, FAM151B, LCP1, ZNF429, VIM-AS1, CLP1, TLR1, FRAT1, B9D2, PIK3CG, MAD2L1BP, ZIK1, P2RY13, GCA, NAA60, APAF1, CD53, NLRP12, ARMH2, FLT3, LY96,
SLC25A40, ZNF354A, INTS6-AS1, BASP1-AS1, PFKFB4, CLEC4D, C3orf38, HCG27, NAIP, TRIM34, UBR5-DT, TMEM216, PIRAT1, ZBTB34, AIM2, CENPBD1P, NRBF2, LINC01303, ZNF674, C16orf54, LINC00528, EVI2B, IGSF6, PPP1R3D, ORAI2,
MCEMP1, ZNF597, AP5B1, GRB2, FPR1, PEAK3, SORL1, FUT7, SLC25A44, CLEC4E, AOAH-IT1, GPR65, LINC00398, NMI, TIPE2, TAS2R40, DOK3, S1PR4, USB1, IL18RAP, NCF1C, NCF4-AS1, ZKSCAN4, C19orf38, SNX11,
CDC123, RGS18, ARHGDIB, AQP9, KCNE1, OPRL1, FPR2, SELL, EXO5, MTX1, FBXO33, WRAP73, CDADC1, VCPIP1, CEACAM4, C7orf25, MRPL53, SRGN, FCGR1BP, SDHAF3, RINL, RASGRP4, RGS19, C3orf86P, LYN,
TNFRSF10C, ZNF484, FAM53C, BATF, SOWAHD, LMNB1, SIGLEC9, GEMIN7-AS1, RGL4, CLDN9, BID, ALOX5AP, NFAM1, TZMP1, CSNK1A1L, PDSS1, CRLF3, ACBD6, TBCC, PTENP1, ZNF780A, GAPT, ZBTB3, ICAM3, FGR,
CGAS, KIAA1586, ZNF93, KIN, ZNF225, SIRPB2, PISD, LRIF1, PTAFR, TACC3, SLC7A6OS, ALKBH4, FCGR2A, LINC00877, C8orf76, GIT2, HRH2, ZNF79, CYRIB, CSF3R, ZNF611, IFITM2, TYW5, LILRA5, SAMSN1,
BCDIN3D, MNDA, ALPL, KBTBD4, EXOSC3, LILRB3, VNN2, XKR8, LINC01271, PIK3CD, LINC01907, TMEM81, CDC40, EFCAB8, ZSWIM1, CLEC4A, NCF2, HK3, C18orf21, LILRA6, ABTB1, OLAH, ZNF701, HCK, NSUN3,
MED18, THAP1, NFE2, ADGRE2, LILRA2, SNX20, LINC00593, MIR646HG, DOK1, SMG8, CIDEB, XPO6, GPR132, TOR1B, TIGD3, MILR1, FCER1G, RAC2, ZNF14, NCF1B, NFE4, MOB3A, NCF4, TBC1D31, ARHGAP26,
GMFG, LSM6, LINC02285, USP3, DCP2, RNF2, NCF1, SIGLEC5, APBB1IP, PTPN22, ZNF814, LINC01270, SERPINE3, FBXL20, SUPT4H1, APOBEC3A, CR1, NIN, COMMD5, ZSCAN16, SUPT20H, CORO1A, C5AR2, RARA-AS1, SELPLG
